# LINC00114

Organism: Homo sapiens
Source: Enrichr library lncHUB lncRNA Co-Expression
Set type: genes whose expression correlates most with the named gene across public RNA-seq samples
Resource: https://amp.pharm.mssm.edu/lnchub/

Genes (100):
CDCA7, TOR1B, TUBAL3, NOX1, PRELID3B, POF1B, ETS2, NR1I2, RUBCNL, ATP10B, SLC12A2, TMEM238L, PIGR, PPA1, R3HDML, GSKIP, PLS1, LHFPL5, CASP5, BCL2L15, NFE2L3, TPRN, NXPE1, CDK8, PIP5K1B,
VIL1, GMDS, SPMIP10, ASCL2, IL7, TSPAN8, FERMT1, HNF4A, TRIM15, HEPH, ANKS4B, C5orf52, EPHB2, SMAGP, NEK3, COX19, CXCL3, XK, CASP6, FUT3, CEACAM5, RNF43, FOXD2, LRATD1, SH3D19,
PSMG1, ETHE1, SLC26A6, RPIA, EPS8L3, EEF1B2, PRELID2, ADAP1, GPA33, IL22RA1, CALML4, TRABD2A, NRARP, NOXO1, TMEM54, PRR15L, TMEM150B, ANKRD40CL, CDX2, PHGR1, EPCAM, SATB2, FUT5, EFNA2, PKP2,
PDSS1, DFFB, ATP2C2, CAPN10, ACSL5, GPX2, MUC13, BCL2L14, HNF4G, FAM3D, B3GNT3, TMEM45B, CLRN3, CDX1, PPP1R14D, LGALS4, GUCY2C, MISP, LGALS3, CASP1, SRPK1, GPR35, ANO9, MYO7B, CDH17
